Gene set: polyadenylation-dependent snoRNA 3'-end processing (GO:0071051)
Species: Caenorhabditis elegans
Database: WormEnrichr library Coexpression Predicted GO Biological Process 2018
Set type: genes predicted for the term from their co-expression with genes already linked to it

Genes (109):
abi-1, air-1, aos-1, ari-1.4, asb-1, asfl-1, atx-3, C17G10.1, C50F4.12, ccnk-1, cdc-25.1, cdc-7, ced-2, ced-3, cgh-1, chin-1, cpar-1, cpb-3, cpg-1, cyb-2.1, cyb-2.2, cyp-31A2, daf-18, dhhc-6, dro-1,
dscc-1, elli-1, erl-1, exo-3, F40F8.11, F44B9.8, F52B5.2, fem-3, fsn-1, gfat-2, gla-3, gld-1, gld-3, glp-1, gon-14, gpd-1, gpd-4, gtf-2H3, hat-1, him-3, hop-1, hpr-17, hrde-1, ifet-1, ima-1,
ima-2, inx-22, K12D12.5, lin-54, M01F1.9, marc-3, meg-1, meg-2, meg-4, metl-1, mex-1, mex-5, mex-6, mre-11, msh-6, nasp-2, nos-1, nse-4, oma-2, orc-1, pgap-1, pie-1, plk-1, pold-1, pos-1,
psf-1, puf-3, puf-5, puf-6, pup-2, rad-51, rbbp-5, rcor-1, rga-3, rme-2, rnp-8, rpn-5, rpn-9, rpt-1, snpc-1.2, spn-4, srdf-3, sun-1, sut-6, swah-1, tbp-1, tdpt-1, ufd-3, unc-59, uri-1,
usip-1, usp-46, wee-1.3, xpa-1, Y38A10A.7, zif-1, zipt-7.1, zwl-1, zyg-11
